# ABprpappp

Organism: Caenorhabditis elegans
Source: WormBase anatomy annotations

embryonic cell

Genes expressed here (6):
- egl-18 (Putative transcription factor egl-18): WBPaper00004833
- elt-6 (Transcription factor elt-6): WBPaper00040986; WBPaper00004833
- hcp-3 (Histone H3-like centromeric protein hcp-3): uncertain, WBPaper00005281
- hlh-2 (Helix-loop-helix protein hlh-2): WBPaper00002826
- pes-1 (Forkhead box protein pes-1): WBPaper00001926
- ten-1 (EGF-like domain-containing protein;Teneurin-1;Tox-GHH domain-containing protein): WBPaper00025239

Genes expressed here: WBPaper00040986 (32):
C25D7.10, cdc-5L, ceh-21, ceh-27, ceh-36, ceh-41, ceh-6, cep-1, cnd-1, dhhc-10, die-1, dpl-1, dsl-1, egl-27, eor-1, fkh-4, hmg-1.2, lin-26, moe-3, myrf-2, nfyb-1, nhr-2, nhr-67, pbrm-1, saeg-2,
sdz-38, sma-9, sup-37, swsn-7, T22C8.3, tbx-11, unc-130

Identifier: WBbt:0005847
Parent terms: is a embryonic cell
